Single cell expression cluster 1: Enterocytes - Absorption and Digestion
Homo sapiens, Human Protein Atlas

Genes (148):
ABCD1, ACBD4, ACE, ACY3, ADCK5, ADGRG7, AGR3, AKR1A1, AKR7L, ALDOB, ALPI, ANPEP, APOA4, APOBEC1, ATP1A1, BCL2L15, C11orf24, C17orf78, C3orf85, CA13, CBR1, CCL15, CCL25, CDHR2, CEACAM18,
CES2, CHP2, CLDN15, CMBL, CPO, CREB3L3, CRIP1, CYP2D6, CYP3A5, CYP4F12, CYP4F2, DHDH, DNASE1, DNPH1, DPEP1, DQX1, ENPP7, EPHX2, EPN1, ERICH4, EXOC3L4, FABP2, FABP6, FADS6, FAM151A,
FAM234A, FAM3B, FGF19, GATA5, GBA2, GBA3, GOLT1A, GSDMB, GSTA1, GSTM4, HAAO, HEBP1, HNF4G, HTR1D, HYI, HYKK, IDNK, IL22RA1, INAVA, IYD, KHK, LGALS2, LOC105377203, MALRD1, MAOA,
MEP1A, MEP1B, MGAT3, MOGAT2, MPST, MS4A10, MS4A18, MT-CO1, MT-ND2, MTTP, MUC17, MYO1A, NAALADL1, NAGS, NR1H4, OAT, OTC, PAQR8, PARP3, PBLD, PCSK5, PDE9A, PDZD7, PEPD, PHETA1,
PLA2G12B, PLCB3, POFUT1, PPP1R16A, PRAP1, PRKAB2, RBBP8NL, RBP2, SAT2, SCRN2, SELENOP, SFXN3, SI, SLC10A2, SLC13A2, SLC17A8, SLC34A3, SLC39A4, SLC39A5, SLC46A3, SLC52A3, SLC5A1, SLC6A19, SLC7A9, SOAT2,
SOWAHA, SULT1C3, TAC3, TCN2, TKFC, TM4SF20, TM4SF5, TMEM150B, TMEM176A, TMEM176B, TMEM220, TMEM236, TMEM25, TMEM252, TMEM253, TMEM256, TMEM41A, TMEM92, TMPRSS15, URAD, VIL1, VSIG10, XPNPEP2
